# nuclear envelope

Organism: Mus musculus
Source: miEAA, miRPathDB GO Cellular component mature

microRNAs (2):
mmu-miR-33-5p, mmu-miR-1960
